Signature: Ovarian_Mok09_389Genes
Species: Homo sapiens
Database: GeneSigDB
Description: SuppTable 3. Differential Gene Expression by MAGP2.  List of 389 probe sets that were identified as differentially expressed in OVCA429 cells under recMAGP2 treatment.
Tissue: Ovarian
Study organism: Human
Platform: affy_U133Plus2
Source paper: PMID 19962670, TableS31

Genes (336):
ABAT, AC005083.1, AC013283.1, AC013461.1, AC024560.3, AC069213.1, AC108142.1, AC108488.3, AC110619.2, AC139495.1, ADAMTS12, AFF4, AGPAT1, AIP, AL121916.1, ANKRD11, ANKS6, AP006222.2, APH1A, APOO, ARPIN, ART1, ASH1L, ATF2, ATP6V0E1,
ATXN7, AZI2, BBS1, BBS9, BLTP1, BLTP2, C1orf74, C6orf47, C8orf82, CABYR, CACYBP, CALM1, CALM3, CAMKK2, CCDC183, CCDC186, CCDC69, CDC27, CDH12P2, CDH2, CDS1, CELF6, CENPO, CENPQ, CEP112,
CEP63, CEP68, CES2, CHD2, CHN2, CHST10, CLHC1, CLIP1, CLPX, CLTB, CMTM7, CNN3, CNOT2, CNOT7, COA1, COBLL1, CORO1A, COX10, CPA4, CSNK1G3, CSTF1, CTSK, CYLD, CYP1B1, CYP3A4,
DAGLB, DCPS, DDT, DDX17, DERL1, DHFR, DLG1, DNAJB4, DND1, DOP1A, DOP1B, DPH1, DUSP22, EGR1, EHBP1L1, EHD2, EIF3B, EIF3C, EIF3M, EIF4EBP1, ELAC2, ELAVL1, ENPP4, EPB41L4A-AS1, EPC1,
EPM2A, ESCO2, EXOC5, FAM156A, FAM222A, FBXW7, FIGN, FRMD4A, FSCN3, FXYD3, FZD7, GGA2, GPATCH2L, GPHN, GRAMD1C, GRM6, H2AC25, H2BC5, HAPSTR1, HELLS, HIPK2, HMGA2, HNRNPA1, HNRNPD, HOXA7,
HPS1, HSCB, IFI44, IFT70B, IL23A, IL6ST, INHBC, ISG15, JMJD1C, JPH2, JRK, KCTD12, KCTD15, KCTD6, KDELR3, KIZ, KLHL28, KNL1, KRTAP4-8, L3MBTL3, LAT2, LEAP2, LIN7B, LINC02539, LPCAT3,
LRMDA, LRRFIP1, LXN, MALAT1, MAP3K2, MASTL, MATCAP2, MBTPS1, MED27, MED6, METTL21A, METTL22, METTL6, MIPOL1, MIR21, MORN2, MOSMO, MRPL44, MRPS34, MTNAP1, MTOR, MYNN, MYO18A, MYORG, N4BP2L2,
NAMPT, NAXE, NDUFAF5, NEAT1, NFIC, NFKBIZ, NIPA1, NMNAT1, NPM1P22, NREP, NSD3, NUAK2, NUDT13, NUFIP2, NUP210, OTUD1, P3H1, PAPSS2, PARD6B, PARD6G, PATZ1, PDCD6, PDK4, PELI1, PELO,
PIK3CD, PIP4P1, PKP3, PLAAT3, PLCG1, PMF1, PNPO, POF1B, PPA2, PPFIBP1, PPP2R2C, PRF1, PRPF31, PRPF38B, PTGS2, PTK2, RAB11FIP3, RAB5C, RBM14, RBM38, RNF149, RNF32, RNGTT, RNU7-45P, RP11-262H14.4,
RP11-304M2.2, RP11-58B17.1, RPGRIP1L, RPS24, RRP36, RUNX2, SACK1A, SAXO6, SCAND1, SDAD1, SDR39U1, SETD2, SFT2D2, SFXN4, SHANK2, SIRT4, SLC22A5, SLC25A21, SLC25A24, SLC26A11, SLC33A2, SLC35D1, SLC4A7, SMARCD1, SMC3,
SNHG8, SNORA21, SNORA70, SNORD50B, SNORD60, SOD2, SORBS1, SORL1, SRR, SRSF8, STEAP2, STIMATE, STK17B, STRN, SVIL-AS1, SYNJ2BP, TAF1A, TBL3, TCF3, TCF7L2, TENT4B, TFG, THEMIS2, THRB, TLK1,
TMEM131L, TMEM259, TMEM260, TMTC2, TNFSF9, TNRC6B, TP53RK, TP53TG1, TPI1, TRA2A, TRAK2, TRAPPC10, TRIM23, TRIOBP, TRIP10, TRUB1, TSEN15, TSLIG3B, TSPAN5, TSR1, TTC39C, TUT7, U2AF1, U2SURP, UBA7,
UBE2D3, UBIAD1, UBR3, UFM1, UNC45A, UNC5B, UPK3B, URM1, USP21, USP31, USP32, UVSSA, VMP1, VPS13A, WSB1, YME1L1, Y_RNA, ZBTB24, ZDHHC9, ZFP82, ZFYVE19, ZMYM3, ZMYM6, ZNF207, ZNF274,
ZNF394, ZNF420, ZNF43, ZNF493, ZNF516, ZNF518A, ZNF638, ZNF677, ZNF706, ZNF786, ZNF846
